Organism: Mus musculus
Source: CellMarker 2.0
Tissue: Brain
Condition: normal

Marker genes (1):
- Eomes (eomesodermin): reported as Tbr2; experiment (PMID 30635555)

Cell type: Neuronal progenitor cell, Brain
Papers: Single-cell transcriptomic analysis of mouse neocortical development. Nature communications 2019 (PMID 30635555)
